Organism: Macaca mulatta
Source: Gene Ontology annotations
Aspect: biological process
Evidence codes: IEA electronic annotation

Genes annotated directly (1):
- CD36 (CD36 molecule): involved in, IEA

Further genes annotated to more specific terms (14):
INAVA, IGFBP6, TAOK1, EIF2AK2, SCIMP, SEMA4C, MID1, IL26, TAOK3, TAOK2, TGFB2, STK25, ARL6IP5, PDCD10

GO term: positive regulation of stress-activated protein kinase signaling cascade
Any process that activates or increases the frequency, rate or extent of signaling via the stress-activated protein kinase signaling cascade.
Identifier: GO:0070304
Synonyms: positive regulation of SAPK signaling pathway; positive regulation of stress-activated protein kinase signaling pathway; positive regulation of stress-activated protein kinase signalling pathway; up regulation of stress-activated protein kinase signaling pathway; up-regulation of stress-activated protein kinase signaling pathway; upregulation of stress-activated protein kinase signaling pathway
Parent terms: is a regulation of stress-activated protein kinase signaling cascade; is a positive regulation of intracellular signal transduction
Regulates: positively regulates stress-activated protein kinase signaling cascade
Child terms with annotated genes: positive regulation of stress-activated MAPK cascade (14)
